NSRP1 (Homo sapiens): relations recorded in curated interaction databases

NSRP1 interacts with ACTB (BioGRID) [PMID 35831314]; ACTC1 (BioGRID) [PMID 30890647]; ACTN4 (BioGRID) [PMID 35831314]; AGO2 (BioGRID) [PMID 35831314]; ANAPC15 (BioGRID) [PMID 33961781]; ANKRD50 (BioGRID) [PMID 33961781]; APEX1 (BioGRID) [PMID 28986522]; APP (BioGRID) [PMID 21832049]; ARHGAP11A (IntAct/BioGRID) [PMID 32203420]; ARHGAP19 (BioGRID) [PMID 32203420]; ARHGAP21 (BioGRID) [PMID 32203420]; ARHGEF39 (BioGRID) [PMID 32203420]; ARHGEF9 (BioGRID) [PMID 32203420]; ATG16L1 (BioGRID) [PMID 30196744]; ATXN2 (BioGRID) [PMID 35831314]; ATXN2L (BioGRID) [PMID 24981860]; BARD1 (BioGRID) [PMID 22990118]; C1orf35 (BioGRID) [PMID 24981860]; CBX3 (BioGRID) [PMID 34079125]; CBX4 (BioGRID) [PMID 24981860]; CCNT1 (IntAct/BioGRID) [PMID 24981860]; CCNT2 (BioGRID) [PMID 24981860]; CDK11B (BioGRID) [PMID 24981860]; CDK18 (IntAct/BioGRID) [PMID 23602568]; CDK8 (IntAct) [PMID 29568061].
NSRP1 interacts with CDK9 (BioGRID) [PMID 24981860]; CFAP141 (BioGRID) [PMID 33961781]; CHORDC1 (IntAct/BioGRID) [PMID 26496610]; CIAO1 (BioGRID) [PMID 23891004]; CNR1 (BioGRID) [PMID 26475744]; CNRIP1 (BioGRID) [PMID 26475744]; CPSF1 (BioGRID) [PMID 24981860]; CPSF2 (BioGRID) [PMID 24981860]; CPSF6 (BioGRID) [PMID 24981860]; CPSF7 (BioGRID) [PMID 24981860]; CSNK1D (BioGRID) [PMID 24981860]; CTNNBL1 (IntAct/BioGRID) [PMID 22365833]; CTTN (BioGRID) [PMID 24981860]; CUL7 (BioGRID) [PMID 31343991]; CYCS (BioGRID) [PMID 33961781]; DCAF13 (BioGRID) [PMID 24981860]; DDX23 (BioGRID) [PMID 34079125]; DDX42 (BioGRID) [PMID 24981860]; DDX56 (BioGRID) [PMID 24981860]; DDX6 (BioGRID) [PMID 24981860]; DHX40 (BioGRID) [PMID 34079125]; DHX8 (BioGRID) [PMID 34079125]; DHX9 (BioGRID) [PMID 35831314]; DISC1 (BioGRID) [PMID 26475744]; DNAJC17 (BioGRID) [PMID 33957083].
NSRP1 interacts with DOCK6 (BioGRID) [PMID 32203420]; DOCK9 (BioGRID) [PMID 32203420]; DPF2 (BioGRID) [PMID 28533407]; ECT2 (BioGRID) [PMID 31586073]; EHHADH (BioGRID) [PMID 33961781]; EIF5A (BioGRID) [PMID 24981860]; EMC2 (IntAct/BioGRID) [PMID 26496610]; ENG (IntAct) [PMID 31540324]; EPB41L2 (BioGRID) [PMID 24981860]; EPRS1 (BioGRID) [PMID 35831314]; EZH1 (BioGRID) [PMID 33961781]; FAM76A (BioGRID) [PMID 24981860]; FAM76B (BioGRID) [PMID 24981860]; FAM98A (BioGRID) [PMID 24981860]; FARP1 (BioGRID) [PMID 32203420]; FARP2 (BioGRID) [PMID 32203420]; FBXO25 (BioGRID) [PMID 23940030]; FBXW7 (BioGRID) [PMID 33658012]; FIP1L1 (BioGRID) [PMID 24981860]; FLII (BioGRID) [PMID 35831314]; G3BP2 (BioGRID) [PMID 24981860]; GAGE2D (BioGRID) [PMID 33961781]; GAGE5 (BioGRID) [PMID 33961781]; GAGE8 (BioGRID) [PMID 33961781]; GAPDH (BioGRID) [PMID 35831314].
NSRP1 interacts with GLUD1 (BioGRID) [PMID 24981860]; GNL2 (BioGRID) [PMID 33961781]; GTPBP4 (BioGRID) [PMID 24981860]; H2BC10 (BioGRID) [PMID 34079125]; H2BC4 (BioGRID) [PMID 34079125]; H2BC6 (BioGRID) [PMID 34079125]; H2BC7 (BioGRID) [PMID 34079125]; H2BC8 (BioGRID) [PMID 34079125]; H3C1 (IntAct/BioGRID) [PMID 26527279, 29568061]; H3C10 (IntAct/BioGRID) [PMID 26527279, 29568061]; H3C11 (IntAct/BioGRID) [PMID 26527279, 29568061]; H3C12 (IntAct/BioGRID) [PMID 26527279, 29568061]; H3C2 (IntAct/BioGRID) [PMID 26527279, 29568061]; H3C3 (IntAct/BioGRID) [PMID 26527279, 29568061]; H3C4 (IntAct/BioGRID) [PMID 26527279, 29568061]; H3C6 (IntAct/BioGRID) [PMID 26527279, 29568061]; H3C7 (IntAct/BioGRID) [PMID 26527279, 29568061]; H3C8 (IntAct/BioGRID) [PMID 26527279, 29568061]; HNRNPA1 (BioGRID) [PMID 35831314]; HNRNPA2B1 (BioGRID) [PMID 35831314]; HNRNPAB (BioGRID) [PMID 35831314]; HNRNPD (BioGRID) [PMID 35831314]; HNRNPL (BioGRID) [PMID 28611215, 35831314]; HNRNPR (BioGRID) [PMID 35831314]; HNRNPU (BioGRID) [PMID 35831314].
NSRP1 interacts with HOXA5 (BioGRID) [PMID 24981860]; HSF1 (BioGRID) [PMID 35831314]; HSPA1A (BioGRID) [PMID 35831314]; HSPA1B (BioGRID) [PMID 35831314]; HSPA7 (BioGRID) [PMID 35831314]; HSPA8 (BioGRID) [PMID 35831314]; HTRA4 (IntAct/BioGRID) [PMID 31470122]; IFI27L1 (BioGRID) [PMID 33961781]; IFI6 (BioGRID) [PMID 33961781]; ILF2 (BioGRID) [PMID 35831314]; ILF3 (BioGRID) [PMID 35831314]; JMJD6 (IntAct/BioGRID) [PMID 21555454, 28514442, 33961781]; KIF14 (BioGRID) [PMID 31586073]; LINC02910 (BioGRID) [PMID 33961781]; LRPAP1 (BioGRID) [PMID 24981860]; MECP2 (BioGRID) [PMID 24981860]; MEPCE (BioGRID) [PMID 24981860]; METTL17 (BioGRID) [PMID 24981860]; MFAP1 (BioGRID) [PMID 24981860]; MIF (BioGRID) [PMID 35271311]; MMGT1 (IntAct/BioGRID) [PMID 26496610]; MRPS11 (BioGRID) [PMID 24981860]; MYC (BioGRID) [PMID 36424410]; MYCN (BioGRID) [PMID 35013218]; MYO1C (IntAct/BioGRID) [PMID 26496610].
NSRP1 interacts with NAA40 (BioGRID) [PMID 33916271]; NCBP1 (BioGRID) [PMID 35831314]; NCL (BioGRID) [PMID 35831314]; NDC80 (IntAct/BioGRID) [PMID 24981860]; NEDD4 (BioGRID) [PMID 19953087]; NEDD4L (BioGRID) [PMID 19953087]; NONO (BioGRID) [PMID 24981860]; NUDT21 (BioGRID) [PMID 24981860]; NUFIP2 (BioGRID) [PMID 24981860]; PABPC1 (BioGRID) [PMID 35831314]; PABPC4 (BioGRID) [PMID 35831314]; PABPN1 (BioGRID) [PMID 35831314]; PAIP1 (BioGRID) [PMID 35271311]; PIP4K2A (BioGRID) [PMID 24981860]; PLEKHA4 (BioGRID) [PMID 31091453]; POP1 (BioGRID) [PMID 24981860]; PPIL4 (BioGRID) [PMID 24981860, 33961781]; PPP1CA (BioGRID) [PMID 24981860]; PPP1R10 (BioGRID) [PMID 24981860]; PRKCZ (BioGRID) [PMID 29491746]; PRP4K (BioGRID) [PMID 24981860]; PRPF38A (BioGRID) [PMID 24981860]; PRPF40A (BioGRID) [PMID 24981860]; PSENEN (BioGRID) [PMID 33961781]; PSPC1 (BioGRID) [PMID 24981860].
NSRP1 interacts with PTCH1 (BioGRID) [PMID 26885983]; RANBP9 (BioGRID) [PMID 26475744]; RBM12 (BioGRID) [PMID 35271311]; RBM15B (BioGRID) [PMID 24981860]; RBM25 (BioGRID) [PMID 24981860]; RBM39 (BioGRID) [PMID 28302793]; RCL1 (BioGRID) [PMID 24981860]; RICTOR (BioGRID) [PMID 35973513]; RIOK1 (BioGRID) [PMID 35271311]; RIOK2 (BioGRID) [PMID 35271311]; RNF4 (BioGRID) [PMID 29180619]; RO60 (BioGRID) [PMID 35831314]; RPL23A (BioGRID) [PMID 24981860]; RPLP0 (BioGRID) [PMID 35831314]; RPS19 (BioGRID) [PMID 24981860]; RPS3 (BioGRID) [PMID 35831314]; RPS3A (BioGRID) [PMID 35831314]; RPS9 (BioGRID) [PMID 35831314]; RPSA (BioGRID) [PMID 24981860]; RRP1B (BioGRID) [PMID 24981860]; RUSF1 (BioGRID) [PMID 33961781]; SART1 (BioGRID) [PMID 24981860]; SCYL2 (BioGRID) [PMID 35271311]; SERF2 (BioGRID) [PMID 33961781]; SF3A1 (BioGRID) [PMID 35271311].
NSRP1 interacts with SF3B1 (BioGRID) [PMID 35271311]; SF3B2 (BioGRID) [PMID 35271311]; SF3B4 (BioGRID) [PMID 24981860]; SLK (BioGRID) [PMID 35271311]; SNIP1 (BioGRID) [PMID 24981860]; SNRPA (BioGRID) [PMID 35271311]; SNRPB2 (BioGRID) [PMID 35271311]; SNRPC (BioGRID) [PMID 35271311]; SP100 (IntAct/BioGRID) [PMID 24981860]; SPTLC1 (BioGRID) [PMID 35271311]; SRPK1 (IntAct/BioGRID) [PMID 23602568]; SRPK2 (IntAct/BioGRID) [PMID 23602568, 35271311]; STARD8 (BioGRID) [PMID 32203420]; SYNCRIP (BioGRID) [PMID 35831314]; TACO1 (BioGRID) [PMID 24981860]; TAF2 (BioGRID) [PMID 24981860]; TERF2IP (BioGRID) [PMID 34079125]; TIPARP (BioGRID) [PMID 35439318]; TMEM14B (BioGRID) [PMID 33961781]; TOP1 (BioGRID) [PMID 24981860]; TOX4 (BioGRID) [PMID 24981860]; TPX2 (BioGRID) [PMID 33961781]; TUBA8 (BioGRID) [PMID 33961781]; UPF1 (BioGRID) [PMID 35271311]; UQCR11 (BioGRID) [PMID 33961781].
NSRP1 interacts with USP7 (BioGRID) [PMID 30367141, 33961781]; WDR82 (BioGRID) [PMID 24981860]; XRCC3 (IntAct/BioGRID) [PMID 26496610]; YBX1 (BioGRID) [PMID 35831314]; YY1 (BioGRID) [PMID 24981860]; ZMYND8 (BioGRID) [PMID 31753913]; ZRANB1 (BioGRID) [PMID 35944360].